Organism: Mus musculus
Source: Gene Ontology annotations
Aspect: biological process
Evidence codes: IMP mutant phenotype

Genes annotated directly (2):
- Nox3 (NADPH oxidase 3): acts upstream of or within, IMP PMID:10491954
- Otop1 (otopetrin 1): acts upstream of or within, IMP PMID:12651873

GO term: detection of gravity
The series of events in which a gravitational stimulus is received and converted into a molecular signal.
Identifier: GO:0009590
Parent terms: is a detection of external stimulus; is a detection of abiotic stimulus; is a response to gravity
